# Tachycardia, Ventricular

Organism: Homo sapiens
Source: Enrichr library DisGeNET
Set type: genes associated with a disease
Resource: https://www.disgenet.org

Genes (50):
- ADRB1 (adrenoceptor beta 1)
- AGT (angiotensinogen)
- CALM1 (calmodulin 1)
- CALM2 (calmodulin 2)
- CALM3 (calmodulin 3)
- CASQ2 (calsequestrin 2)
- CSRP3 (cysteine and glycine rich protein 3)
- CTNNA3 (catenin alpha 3)
- DSC2 (desmocollin 2)
- DSG2 (desmoglein 2)
- DSP (desmoplakin)
- EDN1 (endothelin 1)
- EPO (erythropoietin)
- F5 (coagulation factor V)
- FGF12 (fibroblast growth factor 12)
- FKBP1B (FKBP prolyl isomerase 1B)
- FUT2BP (fucosyltransferase 2B, pseudogene)
- GJA1 (gap junction protein alpha 1)
- GYG1 (glycogenin 1)
- HCN4 (hyperpolarization activated cyclic nucleotide gated potassium channel 4)
- JUP (junction plakoglobin)
- KCNE1 (potassium voltage-gated channel subfamily E regulatory subunit 1)
- KCNH2 (potassium voltage-gated channel subfamily H member 2)
- KCNIP2 (potassium voltage-gated channel interacting protein 2)
- KCNJ2 (potassium inwardly rectifying channel subfamily J member 2)
- KCNK2 (potassium two pore domain channel subfamily K member 2)
- KCNQ1 (potassium voltage-gated channel subfamily Q member 1)
- LMNA (lamin A/C)
- MECP2 (methyl-CpG binding protein 2)
- MET (MET proto-oncogene, receptor tyrosine kinase)
- MYL2 (myosin light chain 2)
- NAA10 (N-alpha-acetyltransferase 10, NatA catalytic subunit)
- NDUFB11 (NADH:ubiquinone oxidoreductase subunit B11)
- NOS3 (nitric oxide synthase 3)
- NPPB (natriuretic peptide B)
- PDE4B (phosphodiesterase 4B)
- PKP2 (plakophilin 2)
- PLN (phospholamban)
- PTK2B (protein tyrosine kinase 2 beta)
- REN (renin)
- RYR2 (ryanodine receptor 2)
- SCN4A (sodium voltage-gated channel alpha subunit 4)
- SCN5A (sodium voltage-gated channel alpha subunit 5)
- SLC25A20 (solute carrier family 25 member 20)
- TECRL (trans-2,3-enoyl-CoA reductase like)
- TGFB3 (transforming growth factor beta 3)
- TMEM43 (transmembrane protein 43)
- TNNT2 (troponin T2, cardiac type)
- TPM1 (tropomyosin 1)
- TRDN (triadin)
